Organism: Macaca mulatta
Source: Gene Ontology annotations
Aspect: molecular function
Evidence codes: IBA biological aspect of ancestor; IEA electronic annotation

Genes annotated directly (1):
- ANKRD42 (ankyrin repeat domain 42): enables, IBA

Genes annotated directly: enables, IBA; IEA (4):
BCL10, FAF1, MTDH, NFKBIA

Genes annotated directly: enables, IEA (20):
- TAF4B (TATA-box binding protein associated factor 4b)
- ANXA4 (annexin A4)
- AKAP8 (A-kinase anchoring protein 8)
- CDK5RAP3 (CDK5 regulatory subunit associated protein 3)
- HDAC2 (histone deacetylase 2)
- COMMD6 (COMM domain containing 6)
- TP53BP2 (tumor protein p53 binding protein 2)
- EP300 (E1A binding protein p300)
- NPM1 (nucleophosmin 1)
- COMMD7 (COMM domain containing 7)
- RELA (RELA proto-oncogene, NF-kB subunit)
- GSK3B (glycogen synthase kinase 3 beta)
- BRMS1 (BRMS1 transcriptional repressor and anoikis regulator)
- PSMA6 (proteasome 20S subunit alpha 6)
- PDCD11 (programmed cell death 11)
- HIF1AN (hypoxia inducible factor 1 subunit alpha inhibitor)
- SETD6 (SET domain containing 6, protein lysine methyltransferase)
- HDAC3 (histone deacetylase 3)
- NOTCH2 (notch receptor 2)
- RNF25 (ring finger protein 25)

GO term: NF-kappaB binding
Binding to NF-kappaB, a transcription factor for eukaryotic RNA polymerase II promoters.
Identifier: GO:0051059
Parent terms: is a RNA polymerase II-specific DNA-binding transcription factor binding
